Organism: Drosophila melanogaster
Source: FlyEnrichr library GO Biological Process 2018
Set type: genes annotated to a Gene Ontology biological process

Genes (17):
dor, Tnks, Usp5, Sar1, Vps16A, lt, Sec16, Vps33B, CG9175, Vps16B, car, Mhc, cal1, Vps39, Vps11, spz, Sec23

Gene set: regulation of protein complex assembly (GO:0043254)
